Phenotype: small brachial lymph nodes
Species: Mus musculus
Database: Mouse Genome Informatics, Mammalian Phenotype annotations of single-gene genotypes
Description: reduced size of the lymph nodes located along the brachial vein that receive drainage from most of the free upper limb and send efferent vessels to the central axillary lymph nodes
Identifier: MP:0009629
Synonyms: reduced brachial lymph node size; reduced humeral axillary lymph node size; small humeral axillary lymph nodes
Parent terms: is a small lymph nodes; is a abnormal brachial lymph node morphology

Genes whose perturbation gives this phenotype (2):
- Ctnnb1 (catenin beta 1): Ctnnb1<tm1(Nfkbia)Rsu>/Ctnnb1<+> PMID:11585809
- Map3k14 (mitogen-activated protein kinase kinase kinase 14): Map3k14<tm1.2Gne>/Map3k14<tm1.2Gne> PMID:26116508
